# NOTO (notochord homeobox)

Organism: Homo sapiens
Source: ChEA3, ARCHS4 co-expression library
Content: the 300 genes whose expression follows the factor's most closely across public RNA-seq samples

Co-expressed genes (300):
TCF23, CA5A, HCAR1, ZNF713, NPFFR1, ADGRD2, ZBTB8B, TMEM266, OR7D2, ZNF877P, TSLIG3C, MORN3, MOGAT3, AP4S1, FAM221A, PKD1L2, BCAS4, OPRM1, TRIM73, ZNF793, HYAL4, IZUMO2, KIR3DX1, PDE11A, ZNF556,
ZNF774, MRPS17P1, PCDHB1, OLA1P2, KIF6, ATP1A4, TLCD2, CATSPERG, ZNF716, ZNF674, KCTD19, C5AR2, PPP5D1P, GTF2IRD2, PDCD6IPP2, MPV17L, TSPAN10, PGBD4, CATIP, RHBG, PSMA6P4, PDZD7, USHBP1, AMD1P4, TMEM105,
FOXL2NB, PDE4C, MCF2L2, CABP4, OLA1P3, POLN, FER1L5, CYP27C1, ZNF665, NMNAT1, LHFPL5, SH2D3A, ASPA, SLC52A1, RBM22P2, PSPN, U2AF2, PLA2G4C, OPA3, OR7E111P, TMEM213, ZNF382, ASB18, TRIM72, NUGGC,
MTFMT, ZNF829, PTGES3L, SLC14A2, ZNF70, OR4C1P, STPG1, CNR2, STMND1, SPATA6L, LRRC74B, ZNF850, NOP9, ZNF506, ZBTB3, SLC26A8, LRRC37A5P, IGHD1-1, IGHD1-14, IGHD1-20, IGHD1-26, IGHD1-7, IGHD1OR15-1A, IGHD1OR15-1B, IGHD2-21,
IGHD4-11, IGHD4-17, IGHD4-23, IGHD4-4, IGHD4OR15-4A, IGHD4OR15-4B, IGHD5-12, IGHD5-18, IGHD5-24, IGHD5-5, IGHD5OR15-5A, IGHD5OR15-5B, IGHD6-13, IGHD6-19, IGHD6-25, IGHD6-6, IGHD7-27, IGHVIII-22-2, TRBD1, TRDD1, TRDD2, TRDD3, NMTRS-TGA3-1, ATXN7L3, TRIM60P10Y,
ELOCP4, ZNF321P, P2RX5-TAX1BP3, IGHD3OR15-3A, IGHD3OR15-3B, NOS1, ZNF702P, TSPY21P, ELOCP13, CASP16P, KRTAP5-14P, MAS1, TCEANC2, F2RL3, GANAB, OR2T34, YWHAEP2, ZBTB8A, PCDHGA6, TSPY16P, ZNF891, ZNF969P, TAF8, RILPL1, ZNF99,
ZNF554, MTND3P3, PAAF1, MTND4P30, CEACAM22P, IGHD2OR15-2A, IGHD2OR15-2B, PCBD2, PCDHGA8, PRR19, ZNF320, TMPRSS11BNL, CFAP74, LRRC57, FAM227A, ZNF383, OTUD6A, OPRD1, PLEKHD1, RDH13, ARSH, ELOCP9, IDO2, DMC1, CDY8P,
SNX29P2, HDGF, MKRN9P, DAPK2, KLC3, TMEM78, GTF2IP7, SLC36A2, CA6, SLFN12L, GEMIN6, CCDC200, ZNF843, CA5B, NCMAP, FAAP24, GLB1L3, ZNF385C, IL12RB1, NFE2L1, GPR82, ISY1-RAB43, ACTG1P9, COX18, MTND3P20,
ZNF8, CCNB3P1, UQCRHL, FBXW10, MRLN, TFAP4, SH2D6, FBXO48, ZNF785, FADS6, WFDC1, MOGS, BLTP2, ARF3, CNKSR3, SLC25A45, CCDC38, HTR3B, LRRC36, GABPB2, SCLY, LYPD5, APH1A, SPIRE2, PKD2L2,
RNF222, ZNF835, WTIP, PRPF19, BCL2L15, NXNL2, NICN1, SZRD1, INO80C, RAD23B, ELOCP33, ABCA9, KCNG4, CEACAM19, BNIP3P37, SLC25A16, RPL21P135, TMEM236, INSL6, PRRC2A, RPS6P20, KDM5C, PCDHA9, BAG6, GNB1,
OR2T3, EXD1, RAB35, CFAP92, NACC1, TRAPPC2, EFCAB3, LRRD1, CARD14, ZNF442, CATSPERB, TPH2, HINFP, NOS2P3, TMEM116, FRG2GP, UPF1, DELEC1, IGKV2D-36, BCL2L14, KCNJ14, FGD5P1, ACOXL, RAD51D, RPS6KA5,
MANSC1, ELOCP10, ELOCP34, CCDC122, TAOK2, HYKK, VENTXP4, ACBD7, ACKR2, TRAF7, ZNF557, FAM168B, SFXN2, GUSBP5, SIGLEC11, CHRNB4, EIF4G1, PCDHA4, INGX, SLC35E3, LINC02210, CFAP69, CCDC144CP, TMEM192, TERB1
